ZNF546 (zinc finger protein 546)
Homo sapiens, ChEA3 tissue library, liver

Content: genes co-expressed with the factor in samples of this tissue

Co-expressed genes (300):
ZNF268 ALG14 LRRC37A RP11-451G4.2 ZNF566 PCDHB1 SUZ12P1 RAD52 LLNLF-187D8.1 BCDIN3D ZNF26 ZNF66 ZNF70 RPS2P45 ZNF527 TRIM72 CACNA1A SCRG1 UBTFL9 RP5-994D16.11 RP11-820K3.2 RP11-43P5.1 RP11-358L22.2 RPGRIP1 RNASEH2B
ZNF284 GDPGP1 HMGN1P14 ZNF333 RSRC1 RP11-93O17.2 ERCC4 ADRB1 CELF5 KIAA1210 SYT14 FAM110D CSF2RA ZNF100 RP11-503N18.5 WNT3 CNR2 DCLRE1C PCNX2 MYOG ZNF688 CD3G PPIL6 FBXL17 EYA1
ZNF652 CTD-2062F14.2 MTHFD2P1 CYCSP35 RP11-111M22.2 GPR85 GCM1 FAM110B CDKL1 DCUN1D3 RP11-350G24.2 CPEB1 ZDHHC15 EFR3B OR7E148P SPATA17 HTATSF1P1 RAD54L2 RPS3AP46 PPM1N TPTE2P2 RP5-928E24.4 SERAC1 MYO3B DNAJB5P1
NEK8 RP11-435I10.5 GBP1P1 RP11-308D16.1 TRO RP11-584P21.4 LMO3 GPATCH2 RP11-154D6.2 ZNF397 RP11-346J10.3 DDX43P1 ERHP1 SLC26A4 PIAS2 FAF2P1 RP5-1106H14.1 RP11-344N17.6 RP11-537I16.2 RBMXL3 C19orf44 RP11-451O18.1 AC003002.6 SENP2 FAM76A
MMACHC AC009506.2 USF1 CEP152 TNFRSF13C RP11-185O21.1 RP5-1121H13.1 PGBD4 GABBR2 SLC38A6 SLC25A48 GAN TRIM41 RP11-708H21.1 SUMO2P6 MTCYBP15 ELAVL3 RPL3 ATP5PBP7 PARD6B TIAL1 CCR4 RP11-54I5.1 TRIML2 AC083899.1
MAPK6P4 C10orf67 RP11-112L18.1 RP11-113I24.1 AC104297.1 BLTP3A GRIA4 AC004386.4 EIF1AXP2 KRTAP5-4 CEP83 CACNA1D RP11-529H22.1 RBM14-RBM4 EMX2 LNP1 XKR4 DPP6 CYP2T3P DBX1 RP11-146N23.1 CDC42SE1 NOP58 SCUBE1 RP11-701H24.9
IL5RA YIPF4 ZNF891 FGF8 SLC30A7 TOX4 SLC60A2P1 CNKSR2 RP11-354K4.1 AFG3L2P1 HNRNPA1P54 CEBPZOS RPL7AP64 KCNJ13 AP004290.1 GS1-304P7.2 KIN AC091493.1 TNRC6B RP11-455G16.1 CHST5 RP11-340E6.1 PIGX VDAC1P6 INTS6
ZNF506 STAG2 RP11-612J15.3 UBTFL11 CH17-270A2.2 SFI1 RP3-425C14.7 HAUS5 NMD3 ZBTB8B GDAP2 COG8 UBE2V1P2 SAMD13 SAG RP5-862P8.3 RPL23A RPS6P7 CTD-2033A16.2 KB-1247B1.1 KCNK16 SHOX ZNF254 MARCKSL1P1 KLHL30
DNAJB12 GRM3 RP11-346C16.1 RP3-468K18.7 STXBP4 BTF3L4P1 MIMS1 PHB2 AC002429.5 MSX1 MIR9-1HG RNASEH1 TIMM50 WDR36 DAAM1 RHD RP11-477G18.1 RP3-468K18.5 SLU7 ZNF564 CTD-2026D20.3 OR2A13P NOP56 ATP4A RBFOX3
EPM2A ADCY9 ZNF345 KCNMB1 CRB1 RP11-28P17.3 OR7E55P NHLRC2 RPL9P16 TNFSF13B BROX ZBTB20 EXPH5 EEF1GP7 ZNF493 THAP6 EFCAB11 THEM7P KAT7 RP11-1223D19.2 MON1B KLLN NANOG RP11-540D14.8 H4C2
ZSCAN23 ATXN3 APOOP1 CFAP157 CHCHD4P5 ZSCAN5A ARHGAP44 RP11-552E4.3 MAB21L1 GRAMD4P3 CDC5L ZNF790 MAGED4 ZSWIM1 CBLIF FSD2 CCDC192 SULT1A1 RAD51C CTD-2049O17.1 HINT3 ZNF320 ANKRD20A18P CSKMT DNM1P47
ZNF285 MTO1 KCNA4 H3C9P AP004289.2 SYCP3 AC080125.1 RP11-631M21.7 ZNF778 MS4A2 GFOD1 CTD-2554C21.1 RP11-526A4.1 FOXP2 GANC METTL15 OR52W1 AC007325.3 AC023491.1 RIPPLY3 KCNJ3 TBR1 FMR1 U2AF1L4 FGF18
